Set: phosphatidylinositol biosynthetic process (GO:0006661)
Species: Caenorhabditis elegans
Database: WormEnrichr library GO Biological Process 2018
Set type: genes annotated to a Gene Ontology biological process

Genes (26):
age-1, bus-24, C14B9.3, dpm-1, dpm-3, F36H9.5, F49E12.12, mboa-7, mppe-1, pgap-2, pgap-3, piga-1, pigb-1, pigg-1, pign-1, pigo-1, pigv-1, pigw-1, piki-1, pisy-1, T23B12.5, vacl-14, vps-34, Y38F1A.8, ZK185.4,
ZK792.7
